microRNA set: oligopeptidase activity (GO:0070012)
Species: Mus musculus
Database: miEAA, GO Annotations indirect mature

microRNAs (10):
mmu-miR-297b-3p, mmu-miR-3060-3p, mmu-miR-344d-3p, mmu-miR-344e-3p, mmu-miR-376c-3p, mmu-miR-410-3p, mmu-miR-466a-3p, mmu-miR-466d-3p, mmu-miR-466e-3p, mmu-miR-467g
